# NFF

Organism: Homo sapiens
Source: Enrichr library Tissue Protein Expression from ProteomicsDB
Set type: proteins with high abundance in a cell line or tissue by mass spectrometry
Resource: https://www.proteomicsdb.org/

Genes (301):
GRPR, CAMKV, KCNJ15, RBM48, RFX3, ETV7, RNFT2, ARMS2, KLRC3, GABRA5, ST6GALNAC3, HTR3E, ANKRD20A4P, LRIT1, SLFN12L, OLIG1, TOB2, YPEL1, GMCL2, UBE2U, STK33, BTBD8, NKX2-8, PDZD4, ZNF74,
C1QTNF12, GJB5, PCDH18, ZNF653, SNRK, HECW2, RIT2, CBY3, TBX6, INPP5E, POU5F1, KCNA1, RNF223, MR1, CENATAC, ZNF682, PAX6, ZC3H11D, NDEL1, OPRD1, PPM1J, ARL13A, NEK4, SCNM1, CHRNB3,
H3-5, HOXA10, ZNF7, CHRNB1, HS3ST5, PTTG1, GRINA, SH2D5, FGF6, SCN2B, RGL3, COL19A1, ZNF675, ST8SIA3, SH3GL3, TCF7L1, DAZAP2, MEGF6, OLIG3, TEX13A, DCAF4L2, ZNRF1, SLC16A12, OR2S2, SV2B,
TAAR2, ZNF154, SEMA4F, UBE3D, ZNF37A, FAM161A, MAFIP, ZNF90, KLHL9, ATXN7L3, NPPB, RGS12, SSX4, TLR4, NKAIN1, FAM221A, ZNF639, TMEM185A, OR4S2, HEMK1, NPY1R, EGFL8, PLPPR3, PCDH8, HRH2,
TMEM74B, TMEM125, ZMYM6, FMN2, ACTL7B, KRTAP19-5, FZD8, PPDPFL, LRRTM4, PRR5, ZFP30, ZNF793, RBFOX1, THAP8, REEP2, SIX2, IFTAP, DBNDD1, RAD54L2, ITGBL1, GABRB3, OR8K3, PPP2R2C, TTC32, TSSK2,
LIPM, NOTCH4, CTAG2, OR5H2, SLC25A48, KCNMB4, S1PR5, ZNF175, ARGFX, RIMBP3, SPANXN4, OR56A1, ZNF337, MMD, PSEN2, PACRGL, CHRM2, TMEM154, MIXL1, IRX6, ZNF660, TSPO, ZNF724, MACIR, MED7,
FAM168B, SP2, PRR7, SALL1, CDC25A, NFATC3, FOXP2, CCNJ, GAB4, KLF15, ZNF627, GPR176, LAG3, NTN3, SAXO4, PROX2, FAM174C, S1PR3, KCNMB3, OTOG, ZNF358, HSFX1, TAS2R38, ZIC2, PCARE,
GPR174, DDX11, ANKRD33B, EFCAB11, FYB2, UGT2B11, PARD6A, C8orf17, BTG2, CCDC28B, LINC00527, FGF13, TLE4, HOXA2, OPN3, ANKRD30BL, BAHD1, REST, ZNF711, ZNF493, GABRG3, JARID2, NXPH4, KIAA1210, FXYD7,
EDA2R, PCDH7, DYNLT4, BIK, KRT26, RNF146, SCT, CRIPTO, RNF103, FAM204A, PEX7, DUSP13B, MAB21L3, LRRC24, MKNK2, ZMAT4, FAM182A, KCND1, DPPA4, TSHR, BDKRB2, THRA, WASHC2C, ZNF781, MN1,
ZIC5, TMEM132B, KPNA5, KCNG4, PLSCR2, HECW1, ASB3, OSR2, PYDC1, OR2V1, NFE2L3, KCNH6, SLC7A3, GATA5, R3HDM2, LINC03122, GOLGA6L6, SYCE1L, TMEM200B, SOX12, RBM41, PRICKLE1, WNK4, SLF2, OR2B2,
FOXH1, C5orf34, SALL4, CLDN9, HCFC1R1, SIX1, NAV3, MFRP, HOXC9, BBS4, ZKSCAN2, ZNF589, STK32A, DNAAF8, ID4, APOBEC4, GRHL2, POU3F3, TOMM20L, ZBTB44, CELF6, SOX3, LBX1, PNMA8A, VWDE,
HLF, CHRNE, SNN, KCTD2, CSTL1, CFAP92, PROP1, RIMS3, ZNF649, NFATC1, IFNB1, NRN1L, SNURF, RARB, C1QTNF4, BTG1, DNAJB3P, SPNS3, GTF2IRD1, PDE11A, CHSY3, ATG101, SLC24A4, FATE1, ASB8,
OXTR
